Gene set: hsa-miR-3184
Species: Homo sapiens
Database: Harmonizome dataset TargetScan Predicted Nonconserved microRNA Targets
Link: http://www.targetscan.org/cgi-bin/targetscan/vert_70/targetscan.cgi?mirg=hsa-miR-3184
Set type: microRNA
Association: target gene-microRNA associations predicted using nonconserved miRNA seed sequences
Measurement: association by computational motif search

Genes (649):
ATG4D, SUPT3H, TMEM187, F8A1, RCC1L, OTUD5, TOMM22, TSPAN11, TMEM150A, ASB2, PAQR8, TMEM183BP, PTGFR, ZNF559-ZNF177, CRIP3, SYDE2, RGS1, ATP5MC3, GCM1, ZNF177, CIMAP1C, NDUFB7, RAB8A, ADAM30, TRABD2B,
NEXMIF, RBM5, CEP44, TMEM208, PACS1, ADCK1, VENTX, LRRC27, NAALADL1, CALM3, FAM114A2, RAB14, RTL10, PYGB, ODC1, GOLGA4, ACACA, CXCL16, PRAF2, UBR2, PGRMC2, DNALI1, SLFNL1, CLDN23, TEC,
GSS, ABCB5, SLC4A3, NCAPH, TMEM68, SELL, FOXM1, CHN2, METTL27, TFAP2E, OGDH, MFSD12, ARMH3, WDR41, MKRN2, NTAQ1, SCN7A, PLCB1, ALG10B, TAF1C, PTDSS2, OBSL1, AWAT1, TMEM183A, NFATC2,
LARGE2, RPRM, PISD, MAPKBP1, MRPS5, RFFL, CPNE6, KCTD19, TCL1B, TECR, COL4A6, TUBB6, KRT82, PLXNB2, SEMA4F, ITGA5, ZNF561-AS1, ACER2, SCAF1, TMEM25, KLHDC7B, RELL2, IL17A, TENT5D, CD1C,
METTL13, HOXB9, ALDOC, PPP5D1P, PLA2G6, ECEL1, SSNA1, ABCF2, ARSB, PRICKLE3, ADGRA1, C1QTNF6, ZNF362, ATPAF1, LRRC47, CDH5, MAP7D1, CHRND, SLC26A6, TGFBR3, GLYCTK, PLEKHA7, DPYSL4, RAMP3, MUL1,
IRF1, NCS1, FXYD7, LINC03040, CDC42SE1, RAC2, TFEB, NDUFA11, ZMYND19, TRIM26, TMEM186, FNIP2, TACC1, HRH2, TMEM144, ATP2A3, ANGPTL2, HPCA, LMTK1, ATCAY, HTR3A, NPM2, USP18, BGN, ITSN1,
B4GALNT1, PHF8, RLIM, GATD3, EPHA8, RIPPLY3, ZNF608, MYADML2, LY6D, CNN2, GARRE1, GABRR2, SIGLEC5, PHF2, KCTD21, CLEC7A, CMTM3, SVEP1, ANP32A, KEAP1, KRT77, CACNA1S, CD44, AGAP3, NOS1,
DMWD, SCN4A, DAP, ZNF84, SLC38A3, NFATC1, SLC6A9, CMTM7, SBK1, MORC2, HES7, RTEL1, ATP11C, GAB4, BICDL1, SLC11A2, SLC52A3, SLC26A1, RRBP1, AQP5, ADGRB2, TMED3, BMP8B, EGFL7, VAX1,
MYOCD, PEX10, KIF6, PDK2, SGSM3, CDK5R2, CDSN, GOLGA7, LHX3, TRPM2, KRTAP2-2, CCDC33, OPA3, S1PR3, ELF4, VSIR, GYS1, TPCN1, ERC1, KLHL29, CD8A, ADGRL1, RNF187, ZBTB9, TXNIP,
PLD5, NAGPA, INTS3, KCNT1, CRHR2, SERPIND1, WDR81, CALML5, FYCO1, MECR, IMPDH1, LMF1, CAMK1G, NTM, TGOLN2, CC2D1A, ITPA, NKX3-2, PFAS, SHC1, CDPF1, TCAIM, EPHB3, ASB6, IQSEC1,
SNX20, ACADS, SNX29, FEZ1, NUMBL, YJU2B, UBA52, MMP14, KLHL30, ANO6, NUCB1, PDXP, PGP, CDC42EP1, DMTN, MAPK4, MORN3, BEND3, ADAM19, ZHX3, TBR1, BAIAP2, FAM3A, ARPC5, DVL1,
MPV17L2, TRIM11, RHBDF2, DUSP7, INPP5E, DEGS2, RCC1, DBF4B, KCNIP3, ZBTB34, ADIPOR1, ASPNAT, KCTD15, LARS2, CDKN1A, DEFB132, INKA2, IGFBP6, RTP1, TEKT4P2, LYNX1, ABCC5, NCAN, PIM1, RPUSD1,
PNKD, CPLX2, SYNGR3, RNF38, FOXL2NB, MROH6, EIF4EBP1, NAT16, FBXO44, PRRG2, NHERF2, STAT5A, SLX9, ANPEP, ARHGAP4, SORCS2, PDGFRB, PCIF1, MAML1, AGPAT3, PRR35, MRC2, HAPLN3, EGR1, AQP1,
R3HDM4, ABHD12, METTL16, PRSS8, WBP1L, SAP30BP, DISP3, TSPYL6, PML, EXOC3, CGNL1, DIXDC1, SCARF2, GLYR1, KLF1, RTL8B, FGFR3, RABIF, WNT3A, PLA2G2F, NUB1, UBE2D4, TRNP1, SRGAP3, BOK,
FAM219A, OAF, HID1, LAD1, LNPK, EML6, NFAM1, RANBP1, VAMP4, EPN2, HAP1, THY1, IFFO1, TSPAN5, HRH3, HIPK1, STK40, PDHA1, TFCP2L1, TBXT, NCDN, MTA1, GREM2, CENPO, TMEM229B,
FUT1, ALDH1A2, PRKACA, GGPS1, UBE2L3, USP4, CEND1, MAFK, SCN1A, CAPN15, PLBD2, NRSN2, CLCF1, TSPEAR, PTPRB, ZMYM4, TLNRD1, DDX54, ZNF629, SERINC5, NISCH, FAM20C, ALKBH5, C1QTNF8, RAB9B,
RTBDN, HPS4, CCNF, DPY19L2, GTF2E1, TRIM27, LRRFIP1, EVC, WDR18, ACTL7A, FGF18, AVPR2, CHIT1, GIMAP6, ARHGEF4, GID8, NGFR, TMEM8B, RIC8A, SOX21, CPTP, PDCD1, CLCN7, ZNF282, BTBD9,
SLC16A11, ZYX, SLCO3A1, ATP6V1G2, ADAMTS9, IQGAP3, PRRC2B, RTKN, POLR2H, BABAM2, NDST1, LGI2, NOS1AP, MRFAP1L1, DLGAP3, IGSF9B, PRXL2B, VAV3, ATP10B, SMG6, ADRA1B, USP51, GIMAP1, STX2, MARVELD1,
SLC25A37, MPV17, KRTAP5-9, ARHGEF16, CACTIN, TADA1, ARNT2, DHRS13, SOX13, SP8, ATP2B3, PTK6, H2AJ, LGMN, AGXT2, EVA1C, SQSTM1, PDYN, MTURN, DGKB, ARID5B, ATP11B, TPD52L1, MPP1, TRIM65,
SEC16B, POM121, FOXI2, CDR2L, STON1, MCIDAS, PTK2B, PLEKHN1, MRPL18, HSPA12A, LINC01600, PYGM, KCTD2, LYPD1, CTDSP1, NPC1L1, CEACAM1, HSPA1L, PLTP, CILP2, PLAGL2, MICALL1, ASPH, SLC5A6, POM121C,
SLC25A44, REN, SEPTIN6, ZCCHC3, ARC, HDDC2, EGFR, NCKIPSD, ACAP3, ZDHHC6, NAXE, NAT9, SACK1A, ABCD1, BCORL1, IER5L, PRKCQ, NFIC, NTSR1, MCM7, CYB561D2, LOC100130705, TMED9, AARS1, WIPF2,
CES4A, ATP6V1E1, CDC20B, CCL25, ELFN1, CPEB1, PHOSPHO1, ADGRE1, FIP1L1, NAA40, PRDM12, PAIP2B, UNC45A, C11orf87, RGL1, DGKE, SLC25A13, MLPH, CCDC134, NCEH1, MSI1, SSC4D, ZNF655, PGBD5, CCDC28B,
CAPN5, MSRB3, MGA, FKBP4, TMEM234, PET100, CTSS, COL1A1, IL27, GLUL, HCN4, EGR3, ABCC12, NUP210, ALX4, SLC4A1, MAP3K14, KIF3B, SLC38A7, SERPINB6, TRIM55, CREB3L2, CD72, CAPN6, TBC1D9B,
CHST2, RPH3A, EFNA2, DDX46, PPME1, CASC3, MYD88, MAPK8IP2, PLEKHH2, CELSR3, STXBP1, GPRIN1, ARRB2, SETD1B, GIN1, TNRC6C, B4GALT3, GABRE, ESRRB, OR2H2, ACOT2, SPOP, PCGF3, ACVR1B, MOV10,
PKNOX2, OCEL1, NF2, DTX3, NPTX2, ARPIN-AP3S2, PDZD11, AP1M2, SAMD4B, SUPT6H, WLS, SERPINB9, USP5, TEX28, GRAMD2A, ASB16, NKG7, SLC30A2, CHL1, B3GNT7, EHMT2, HCFC1R1, PCBP3, NFS1, WFIKKN2,
TIMM13, MFGE8, KIAA1549L, CNPPD1, CDH16, ZFPL1, AP3S2, S100A16, MROH8, FKRP, SLC27A4, CARINH, ERVFRD-1, PXN, THEM4, TMEM94, SYNGR2, SLC4A2, MXRA7, LRRC15, LRP2BP, TBCB, FBXO41, BCKDHB
